Set: GP5d
Species: Homo sapiens
Database: Harmonizome dataset GDSC Cell Line Gene Expression Profiles
Set type: cell line
Association: gene-cell line associations by differential expression of gene across cell lines
Measurement: gene expression by microarray

High expression (239):
CDHR1, CELP, CDX1, CEL, EPHB2, NOS3, CLN3, PTGES2, TBC1D12, ACADS, MRPL2, ASCL2, GPA33, MLXIP, NAT2, LGALS4, SHPK, CDX2, LSS, FAAH, CYP2W1, UGT2B15, EPHB3, ECHS1, KIF1C,
CC2D1A, STK11, SREBF1, MLEC, UQCRC1, ACAA2, TLK2, LLGL2, PFKL, PLCB3, SPHK2, FOXJ1, SLC26A6, MTCH2, HAAO, PCYT2, ATP5F1D, FUT3, ELOVL6, MYO15B, AGPAT3, ARF3, MCAT, OR7C2, SUOX,
MTA2, SCAP, SLC25A10, TREH, VIL1, SLC8B1, TMEM161A, HOXB6, COA3, H2BC13, KCNQ1, UGT2B17, FZD5, HADH, CFTR, ECHDC3, PLEKHJ1, DLG3, ETHE1, HNRNPL, BDH1, IMPDH1, SLC9A2, EIF4A3, SACK1E,
RBPJL, AFG3L2, RAB15, RNF43, RDH16, PADI2, HNRNPAB, PDS5A, SGK2, CD320, ALDH1L1, CANT1, CNNM4, SLC29A2, SATB2, HOXB7, PCK1, HDHD5, NDUFA9, TLCD3A, GRPEL1, MRPS16, SAMM50, ABHD11, AGXT,
ATP10B, SULT1B1, CD177, SELENBP1, GNB1L, SLC5A1, BBC3, HIGD2A, TST, PTBP3, MT4, ANPEP, LETM1, MRPL4, CLUH, DFFB, RAB11FIP3, ARMC7, FOXK2, MTG1, HEPH, UMOD, PDK2, TNK1, LRRC20,
GDAP2, RAB5C, GIPC2, CAPN15, ERN2, PRR5, TJP3, KANK3, ILF3, TCAP, LARS2, UQCRQ, NRTN, GSPT2, TRNAU1AP, CYP2D6, UNC45A, HDHD3, TTLL12, HILPDA, CASP6, RPS6KA1, TNFSF9, MRPL16, SLC2A8,
TSPOAP1, KCNK13, ATP7B, NSD1, COQ7, APEH, PTCD1, AACS, SBF1, TIMM13, CTDP1, SLC66A2, STX3, STAP2, IPPK, F12, SLC25A1, SORBS3, DAPK2, SETD4, COLQ, MEX3D, CARM1, HMBS, HOXB5,
FCAR, STUB1, TUBAL3, FGFR4, PDXK, GSTM3, ESRRA, IVD, KLK1, ALDH4A1, NUDT15, PYCR1, TOB2, GYS1, APTX, UNG, MSRB1, SLC28A2, CHAD, ABCA2, EPHB4, MAST3, ADAP1, AXIN1, COQ2,
GOLIM4, ELAVL1, PRR15L, COX5B, ZDHHC6, PRDM4, RHO, FDFT1, DEPDC5, FOXD2, NAA80, NLRP2, NSD2, DIP, PWP2, EPB41L4B, SLC39A7, ARHGEF16, DPEP1, PMM2, DHRS4, NIPSNAP1, SLC3A1, TBC1D10B, CDH17,
ATP1A1, PRR7, VAV3, ENDOG, ME2, SPO11, SRPK1, TNIP2, ENTPD7, IL1R2, DBI, SFI1, SLC52A2, GPSM2

Low expression (121):
SPAG9, PURA, ASAP1, ZBTB20, ATG16L1, OXTR, RRP15, SPATS2, SLC25A40, SRGAP2, NEK7, CHFR, KAT6A, SLC5A3, OSBPL8, TMEM50A, ZNF226, CENPC, ZNF230, HSPH1, TXNDC9, ZCCHC4, PRR4, ZNF45, NOS1,
LTN1, RAB3GAP2, UBE2W, SKIC3, CCDC28B, PFDN4, LINC00869, MTERF4, ZNF14, GLYR1, DCAF13, PTCD2, SSX3, CIDEC, TUG1, SLC12A4, ELOA, MPDZ, EHBP1, HEY1, ZNF134, SMUG1, TNC, B2M, KCNAB1,
PARP8, BNIP2, SLIT1, SCARA3, CDK17, EMC3, UGCG, PMP22, NR1D2, USP24, ZNF211, ATG12, GABRR2, IMPA1, EPS15, FAM3C, ATP6V1G1, RAP2A, USP11, ZNF512B, UBE2Q1, CENPO, KLRA1P, TM6SF1, EFL1,
LOX, CACNA2D1, ZMAT3, TLE4, TSC22D2, OPA1, CSTA, CTAGE1, SMG1, DCP2, USP15, USP6, DHX38, TANK, RAB3GAP1, ZNF516, IDS, ANKRD26, CLDND1, CD300A, SLC22A4, ZFHX3, PDS5B, ZNF331, ASXL1,
YPEL5, COLGALT2, CDC5L, PPP1R2, H2BC8, FEZ1, DOK1, NME7, HOXA6, MMP16, TOGARAM1, NSUN6, GATAD1, SERINC1, NSMCE2, TCEA2, STMN4, ANXA6, IL2, CNDP2, ZNF84
